# vasopressin signaling pathway via receptor type 2

Organism: Rattus norvegicus
Source: Rat Genome Database Pathway Ontology annotations
Evidence codes: IDA direct assay; IEA electronic annotation; IMP mutant phenotype; ISO sequence orthology; TAS traceable author statement

Vasopressin signaling via receptor type 2 plays a central role in water homeostasis by regulating the translocation of Aqp2 channel. The receptor couples to Gs alpha subunit leading to activation of adenylyl cyclase, production of cyclic AMP and triggering of protein kinase A (PKA) signaling pathway. PKA regulates both the translocation and the expression of the channel.

Genes annotated directly (14):
- Adcy6 (adenylate cyclase 6): IDA PMID:15579502; IMP PMID:18971210; IEA from KEGG; 1 more
- Akap7 (A-kinase anchoring protein 7): IDA PMID:15037626; ISO PMID:18431594
- Aqp2 (aquaporin 2): IDA PMID:15037626; IDA PMID:15579502; IMP PMID:18971210; 2 more
- Avp (arginine vasopressin): TAS PMID:18431594; IEA from KEGG; ISO PMID:14624682
- Avpr2 (arginine vasopressin receptor 2): IMP PMID:18971210; TAS PMID:18431594; IEA from KEGG; 2 more
- Gnas (GNAS complex locus): IDA PMID:15579502; IMP PMID:18971210; IEA from KEGG; 3 more
- Myo5b (myosin Vb): TAS PMID:18431594
- Pde4d (phosphodiesterase 4D): ISO PMID:18431594
- Prkacb (protein kinase cAMP-activated catalytic subunit beta): IEA from KEGG; ISO from SMPDB
- Rab11a (RAB11a, member RAS oncogene family): IEA from KEGG; ISO PMID:18431594
- Rab11fip2 (RAB11 family interacting protein 2): ISO PMID:18431594
- Sipa1 (signal-induced proliferation-associated 1): ISO PMID:18431594
- Snap23 (synaptosome associated protein 23): TAS PMID:18431594
- Vamp2 (vesicle-associated membrane protein 2): IEA from KEGG; ISO PMID:18431594

Genes annotated directly: IEA from KEGG (33):
Creb3l1, Dctn4, Dync1i1, Creb1, Aqp4, Prkaca, Arhgdia, Aqp3, Adcy9, Rab5c, Dync2h1, Dctn5, Adcy3, Prkx, Dync1li2, Arhgdib, Dync1i2, Dync1li1, Creb3l4, Rab5a, Dctn1, Dync1h1, Rab5b, Dynll1, Stx4,
Rab11b, Dynll2, Dctn2, Dctn6, Dync2li1, Creb3l2, Nsf, Creb3l3

Genes annotated directly: ISO from SMPDB (4):
- Gnb1 (G protein subunit beta 1)
- Gng12 (G protein subunit gamma 12)
- Fshr (follicle stimulating hormone receptor)
- Adcy2 (adenylate cyclase 2)

Identifier: PW:0000713
Parent terms: is a vasopressin signaling pathway
